Organism: Homo sapiens
Source: Harmonizome dataset DisGeNET Gene-Disease Associations
Set type: disease
Association: gene-disease associations curated from genetic association studies
Measurement: genetic association by data aggregation from genome-wide association and other genetic association studies

Genes (29):
EDA, GJB6, ITGB4, GH1, TAB2, CXCR4, TNF, TP63, EDARADD, EFNB1, GFI1, HAND2, RHOA, TRAF6, NR4A3, EDAR, STAT1, CTNNB1, ORAI1, IFNG, STIM1, WNT10A, MADCAM1, NFKBIA, BMS1,
IFNGR1, IKBKG, ELANE, LEF1

Gene list: Anhydrotic Ectodermal Dysplasias
Link: https://www.disgenet.org/browser/0/1/0/C1706004
